Organism: Xenopus laevis
Source: Gene Ontology annotations
Aspect: biological process
Evidence codes: IEA electronic annotation

Genes annotated directly (1):
- wfs1.L (Wolfram syndrome 1 (wolframin) L homeolog): acts upstream of or within, IEA

GO term: negative regulation of type B pancreatic cell apoptotic process
Any process that stops, prevents or reduces the frequency, rate or extent of type B pancreatic cell apoptotic process.
Identifier: GO:2000675
Synonyms: negative regulation of pancreatic B cell apoptosis; negative regulation of pancreatic beta cell apoptosis
Parent terms: is a negative regulation of epithelial cell apoptotic process; is a regulation of type B pancreatic cell apoptotic process
Regulates: negatively regulates type B pancreatic cell apoptotic process
